Disease: non-syndromic X-linked intellectual disability 107
Species: Danio rerio
Database: Alliance of Genome Resources disease annotations
Description: A non-syndromic X-linked intellectual disability characterized by mild to moderate intellectual disability that has material basis in heterozygous or hemizygous mutation in CXorf56 on chromosome Xq24.
Identifier: DOID:0112054
Synonyms: INTELLECTUAL DISABILITY, X-LINKED 107; MRX107; XLID107; X-linked intellectual developmental disorder 107; X-linked mental retardation 107
Parent terms: is a non-syndromic X-linked intellectual disability; is a X-linked dominant disease
Evidence codes: IEA electronic annotation

Associated genes (1):
- steep1 (STING1 ER exit protein 1): implicated via orthology, IEA based on STEEP1 (Hsa)
